microRNA set: depurination (GO:0045007)
Species: Homo sapiens
Database: miEAA, GO Annotations indirect mature

microRNAs (21):
hsa-miR-6783-5p, hsa-miR-4728-5p, hsa-miR-6883-5p, hsa-let-7b-5p, hsa-miR-1178-5p, hsa-miR-4518, hsa-miR-3664-3p, hsa-miR-215-5p, hsa-miR-192-5p, hsa-miR-1266-5p, hsa-miR-93-5p, hsa-miR-92a-3p, hsa-miR-615-3p, hsa-miR-4320, hsa-miR-1260b, hsa-miR-5092, hsa-miR-149-3p, hsa-miR-6824-5p, hsa-miR-6825-5p, hsa-miR-4637, hsa-miR-6785-5p
